Organism: Danio rerio
Source: FishEnrichr library GO Biological Process GeneRIF Predicted zscore
Set type: genes predicted for the term from their co-expression with genes already linked to it

Genes (77):
quob, erbb2, adgrg6, hapln1a, gfi1aa, atoh1a, adgra2, smyhc1, mmp14a, boc, pcsk5a, col12a1a, sptan1, fn1a, rbm24a, vclb, kremen1, cldnk, fbn3, mdka, col4a6, fgf10a, myo6b, aldh1a3, sox9a,
slc17a8, ptch1, olig2, six1b, sox21a, mmp14b, cavin1b, lrp5, piezo1, lum, cdh2, hmcn2, inhbb, mmp15a, meis1b, pdgfrb, klf4, svep1, col2a1b, qki2, myo18aa, cav1, tbx2b, col18a1a, hspg2,
col1a1b, lamb1a, itgb1a, tgfb1a, pax2a, and1, col1a1a, dpt, fras1, ltbp3, cdon, fgf10b, creb3l2, mmp2, sparc, thbs4b, jag1b, s100s, fgfr2, fscn2b, col4a5, sfrp2, erbb3a, itga8, col1a2,
vwa2, notch3

Gene set: collagen metabolic process (GO:0032963)
